Compound: SRIF-28
Species: Homo sapiens
Database: Probes & Drugs

Targets (6):
- MRGPRX2 (MAS related GPR family member X2): agonist; biochemical pActivity 5.38
- SSTR1 (somatostatin receptor 1): agonist; biochemical pActivity 9.0
- SSTR2 (somatostatin receptor 2): agonist; biochemical pActivity 9.3; cellular pActivity 8.64
- SSTR3 (somatostatin receptor 3): agonist; biochemical pActivity 9.0
- SSTR4 (somatostatin receptor 4): agonist; biochemical pActivity 8.65
- SSTR5 (somatostatin receptor 5): agonist; biochemical pActivity 9.75
